Transcription factor: ZNF181 (zinc finger protein 181)
Species: Homo sapiens
Database: ChEA3 tissue library, lymphatic
Content: genes co-expressed with the factor in samples of this tissue

Co-expressed genes (300):
MARCHF7, THUMPD1, FBXL3, ARMCX5, ICE2, SENP6, AGL, ESCO1, GNPDA2, KRR1, ETAA1, NAALAD2, ZMYND11, MATR3, ZNF146, RPL26, PCMTD1, UNC50, EMC2, DDHD2, ELMOD2, ZNF678, CMTR2, FNTA, ZNF33A,
POLI, RARS2, ELF2, NAA30, ZNF449, PAIP1, TRAPPC6B, PPIL4, RB1CC1, CTSO, NPHP3, PPP1R12A, RBM7, ZNF12, RNF139, ZDHHC17, ZNF441, FPGT, RNF146, GABPA, ZNF84, GIN1, CRBN, MICU3, ZNF836,
INSIG2, ZNF418, WDR48, ZNF354C, CNOT7, DNTTIP2, SF3B1, THAP12, DDX50, NAP1L3, PPWD1, NUP54, SECISBP2L, SCAF11, ZC2HC1A, TVP23B, CLASP2, FAR1, ATAD1, ZNF248, BCLAF1, KIAA1143, UBE3A, USP16, RP3-382I10.7,
RPL7, MTERF2, KIDINS220, CMPK1, CCDC50, ATL1, ADH5, ATG12, GTF2H1, GNAL, MFN1, UBE2E1, RBM45, STAG1, SPOP, CCDC39, MORF4L1, ACTR6, LMBRD1, PCDHGA9, SEPTIN7, PEX2, COX11, ARHGAP20, NUDT21,
SMCO3, NECAB1, ERLEC1, KRCC1, LANCL1, PCNP, ZFAND1, DNM1L, BMI1, FAM114A2, CCDC102B, ATG14, KLHL20, BDH2, CHIC1, TTC14, LYRM1, ZNF502, ZNF510, ZNF644, HERC2P9, SP3, VPS54, PRKAA1, SYPL1,
ANKRD13C, HERC2P2, MFSD8, GORAB, PPP4R3B, EIF2A, PDCD6IP, CFAP97, FZD7, PTBP2, SLC68A2P, STK38L, PCMTD2, ERGIC2, ARL5A, EPS15, ZNF443, CCDC121, ARHGAP42, ZNF577, PIGK, NIPSNAP2, ZNF224, RAB5A, ZFP62,
ATRX, NOL11, N4BP2L2, RAB9B, LGALSL, MTREX, ZC3H11A, ANGPTL1, SMARCAD1, FBXO3, MINDY3, CAPZA2, OXR1, WDR35, NFYB, C11orf58, EXOC1, LEPROT, TMEM126B, TIGD7, METTL14, CEP290, ZNF880, SMARCE1, PIBF1,
ZNF566, MORC3, CYP39A1, ARMC1, SLC25A46, TCEAL8, RPS24, SNX14, CDC37L1, PPIP5K2, PGBD2, APPL1, RPS23, GPR135, ZNF132, CBR4, ZNF287, NEK3, NEXN, CTB-78O21.1, PTP4A1P3, PLCB4, THOC1, PDE5A, AP1S2,
STAM2, TXNDC15, MED21, PNPLA8, FAM13B, NUFIP2, NCK1, CSGALNACT1, GRIN2B, CENPC, ALKBH8, MBNL1, RBMXL1, POLR2M, TTC27, PTCHD3, SLC35A1, SBDSP1, NR3C2, GUCY1A1, GTF2IP4, GOPC, NR1D2, FUNDC2, RP11-673D15.9,
ZNF25, PNISR, ATP5PD, PHKB, WDR33, IL33, ASNSD1, BNIP2, ZNF33BP1, SMIM30, SPATA7, PJA2, NUDT4B, NUDT4P2, KYAT3, DDX5, CALM2, MEIKIN, NKTR, RAB11A, NGDN, SH3BGRL, UBR3, TMEM252, MTND5P5,
RFXAP, BBS10, PPIG, PSMC6, DCAF17, NDUFAF7, TWF1, RABL3, ZFYVE16, ACTR10, EIF3E, ARL6, UBE2FP3, ANAPC4, ZNF776, CGGBP1, MBLAC2, PLA1A, CASD1, STX7, SGCE, OMA1, TASP1, ANAPC13, NUDT4,
TNNI3K, MSRB3, TRIM60P18, EIF4E, DNAJC10, MRPL30, CEP162, AP1AR, NPTN, PDE1A, CFL2, ARL1, ABCA10, WDR11, LRIG3, POLR2B, ATF1, CCDC149, DHFR2, RPS17, DCAF12L1, SEPTIN10, ZNF329, FANCM, RPS3AP43
